protein activity: decreased (arginine)
Saccharomyces cerevisiae S288C, Saccharomyces Genome Database phenotype annotations

Parent terms: is a protein activity: decreased

Genes whose perturbation gives this phenotype (1):
- ARG80 (Arg80p): reduction of function, classical genetics PMID:357733
